# antioxidant activity

Organism: Candida parapsilosis CDC317
Source: Gene Ontology annotations
Aspect: molecular function
Evidence codes: IEA electronic annotation

Inhibition of the reactions brought about by dioxygen (O2) or peroxides. Usually the antioxidant is effective because it can itself be more easily oxidized than the substance protected. The term is often applied to components that can trap free radicals, thereby breaking the chain reaction that normally leads to extensive biological damage.

Genes annotated directly: enables, IEA (4):
- TRX1 (thioredoxin)
- CPAR2_404840 (peroxiredoxin)
- DOT5 (thioredoxin peroxidase)
- PRX1 (thioredoxin peroxidase)

Further genes annotated to more specific terms (14):
GTT13, GPX3, CPAR2_603150, CPAR2_807540, CPAR2_402640, CPAR2_803850, CPAR2_805010, CPAR2_100790, AHP2, CPAR2_500330, CPAR2_805210, CPAR2_805200, CCP1, TRP99

Identifier: GO:0016209
Parent terms: is a molecular_function
Child terms with annotated genes: peroxidase activity (13); superoxide dismutase activity (3)
